# nephrogenic diabetes insipidus

Organism: Mus musculus
Source: Alliance of Genome Resources disease annotations
Evidence codes: IEA electronic annotation; TAS traceable author statement

A diabetes insipidus that is characterized by a complete or partial resistance of the kidneys to vasopressin (ADH).

Associated genes (11):
- Avpr2 (arginine vasopressin receptor 2): implicated via orthology, IEA based on AVPR2 (Hsa) | implicated, TAS (Avpr2<tm1Jwe>) PMID:11104789
- Scnn1a (sodium channel, nonvoltage-gated 1 alpha): implicated via orthology, IEA based on Scnn1a (Rno)
- Clcnka (chloride channel, voltage-sensitive Ka): implicated, TAS (Clcnka<tm1Suc>) PMID:9916798
- Aqp2 (aquaporin 2): implicated, TAS (Aqp2<tm1(cre)Blyg>) PMID:17229678; TAS (Aqp2<F204V>) PMID:16121255 | implicated via orthology, IEA based on AQP2 (Hsa) | marker via orthology, IEA based on Aqp2 (Rno)
- Uox (urate oxidase): implicated, TAS (Uox<tm1Bay>) PMID:11316859
- Slc4a4 (solute carrier family 4 (anion exchanger), member 4): implicated via orthology, IEA based on Slc4a4 (Rno)
- Stim1 (stromal interaction molecule 1): implicated via orthology, IEA based on Stim1 (Rno)
- Sirt1 (sirtuin 1): implicated, TAS (Sirt1<tm1Mcby>) PMID:18687325
- Aqp3 (aquaporin 3): implicated, TAS (Aqp3<tm1Ask>) PMID:10737773
- Grn (granulin): implicated, TAS (Grn<tm1.1Aidi>) PMID:30271659
- Rnf40 (ring finger protein 40): marker via orthology, IEA based on Rnf40 (Rno)

Identifier: DOID:12387
Synonyms: acquired nephrogenic diabetes insipidus; ADH-Resistant Diabetes Insipidus; Congenital Nephrogenic Diabetes Insipidus; Diabetes Insipidus Renalis; NDI; vasopressin-resistant diabetes insipidus
Parent terms: is a kidney disease; is a diabetes insipidus
Child terms with annotated genes: X-linked nephrogenic diabetes insipidus (1); nephrogenic diabetes insipidus type 2 (1)
